microRNA set: triglyceride homeostasis (GO:0070328)
Species: Mus musculus
Database: miEAA, GO Annotations indirect mature

microRNAs (29):
mmu-miR-302a-3p mmu-miR-105 mmu-miR-1896 mmu-miR-124-3p mmu-miR-1938 mmu-miR-295-3p mmu-miR-29a-3p mmu-miR-546 mmu-miR-155-5p mmu-miR-335-3p mmu-miR-129-5p mmu-miR-1894-5p mmu-miR-712-5p mmu-miR-17-5p mmu-miR-291a-3p mmu-miR-5125 mmu-miR-302b-3p mmu-miR-294-3p mmu-miR-324-3p mmu-miR-302d-3p mmu-miR-3110-5p mmu-miR-758-3p mmu-miR-340-5p mmu-miR-207 mmu-miR-467b-5p
mmu-miR-181a-5p mmu-miR-5101 mmu-miR-343 mmu-miR-425-5p
